# oogonia

Organism: Danio rerio
Source: Alliance of Genome Resources curated wild-type expression
Aspect: zebrafish anatomy

An undifferentiated germ cell that proliferates rapidly and gives rise to oocytes. In zebrafish oogonia are round cells, with centrally located nucleoli, which are strongly basophilic. Oogonia in larva zebrafish fish are often found in clusters of two or four cells, corresponding to the second, or third oogonial divisions, presumably arising from mitotic divisions of primordial germ cells.

Genes expressed here (6):
- suz12a (SUZ12 polycomb repressive complex 2 subunit a): (Larval:Days 21-29, RNA in situ) PMID:29985950
- phc2a (polyhomeotic homolog 2a (Drosophila)): (Larval:Days 21-29, RNA in situ) PMID:29985950
- nanos2 (nanos homolog 2): (Adult, RNA in situ) PMID:28893856
- ezh2 (enhancer of zeste 2 polycomb repressive complex 2 subunit): (Larval:Days 21-29, RNA in situ) PMID:29985950
- bmi1a (BMI1 proto-oncogene, polycomb ring finger a): (Larval:Days 21-29, RNA in situ) PMID:29985950
- eed (embryonic ectoderm development): (Larval:Days 21-29, RNA in situ) PMID:29985950

Identifier: ZFA:0005878
Parent terms: is a anatomical entity; is a germ line cell; part of gonad
